Gene set: BCPAP
Species: Homo sapiens
Database: Harmonizome dataset COSMIC Cell Line Gene CNV Profiles
Description: Human papillary thyroid carcinoma derived cell line. (BRENDA Tissue and Enzyme Source Ontology, BTO_0004736)
Set type: cell line
Association: gene-cell line associations by copy number variation of gene across cell lines
Measurement: copy number variation by microarray

Low copy number (1):
- EEF1DP3 (eukaryotic translation elongation factor 1 delta pseudogene 3)
